Olig2 (oligodendrocyte transcription factor 2) (part 1 of 2)
Rattus norvegicus, UniBind robust binding sites

Method: ChIP-seq peaks with a well-placed motif match, within 1000 bases of a transcription start site

Genes with a site, most supported first (4708):
Nhsl1 Arhgap18 ENSRNOG00000051938 Pnma8b Eml2 Rgma Kctd14 Tsku Olfml1 ENSRNOG00000056820 Prkcb C1h10orf90 Atg2a Psat1 Gnaq Cfap95 Sema4g Poll Dpcd Prdx3 Tfap4 Ccng1 LOC134480797 ENSRNOG00000022725 Chd3
Gabarap Tmem98 Smim5 Slc25a10 Lnp1 Gcsam Slc35a5 Zbtb20 Casr Tp63 Rasl11a Pdap1 ENSRNOG00000061999 Clip1 Srrm4 C12h12orf43 Sez6l Fcamr Shisa4 ENSRNOG00000048051 Crb1 B3galt2 ENSRNOG00000054898 Xpr1 ENSRNOG00000051025
ENSRNOG00000057039 Rxrg Usf1 ENSRNOG00000047123 Akt3 Zbtb18 Psen2 G0s2 ENSRNOG00000053840 Ugt2b34l1 Cd38 Psapl1 Pisd Mdh1 Comtd1 Ptger2 AABR07017838.1 Cmtm5 Nufip1 Gpalpp1 ENSRNOG00000053876 Scel Slain1 Tmtc4 C16h10orf53
Abhd8 Mrpl34 Mtus1 AABR07025896.1 ENSRNOG00000054214 ENSRNOG00000055099 Macroh2a1 ENSRNOG00000051991 ENSRNOG00000056603 Serpinb1a Svil ENSRNOG00000058305 Dnajc1 ENSRNOG00000058624 Elmod2 ENSRNOG00000055381 Hydin ENSRNOG00000051693 Elovl7 ENSRNOG00000059665 Bhlhe22 Mme Tmem131l Fhip1a S100a3
U1 Lrif1 Kcna10 Gstm1 Gpr88 Myoz2 Cyp2u1 Tet2 Rap1gds1 Rpe65 C20h6orf89 Pi16 Cfap410 ENSRNOG00000057037 ENSRNOG00000057124 ENSRNOG00000051397 Lama4 Phyhd1 ENSRNOG00000049599 Arpc5l ENSRNOG00000057007 Neb ENSRNOG00000056244 Neurod1 ENSRNOG00000059886
ENSRNOG00000058999 Sema6d Crnkl1 Cfap61 Fam110a LOC120101987 Slc35c2 Bcas1 ENSRNOG00000015122 Myt1 ENSRNOG00000041521 ENSRNOG00000059175 Chn2 Abcg2 Hdac11 ENSRNOG00000061410 Cacna2d4 Tspan11 ENSRNOG00000033896 Dusp16 ENSRNOG00000060950 Chd7 Ankrd6 ENSRNOG00000054464 ENSRNOG00000055665
Frrs1l Or2k2 Ptprd ENSRNOG00000059390 ENSRNOG00000057875 Yipf1 ENSRNOG00000059272 A3galt2 Extl1 Vwa5b1 Slc2a5 Rasgrp3 Togaram2 ENSRNOG00000060065 Nfkbia ENSRNOG00000053035 ENSRNOG00000061785 LOC120093296 Mok ENSRNOG00000058990 Sppl2b Gamt Ptbp1 Hcn2 Chst11
ENSRNOG00000035543 Dusp6 Nav3 Rdh7 Azin1 ENSRNOG00000061127 Mafa ENSRNOG00000056922 Grap2 ENSRNOG00000058206 Tns2 Or10d5b ENSRNOG00000053265 Spesp1 Tcf12 ENSRNOG00000061011 Dipk2a ENSRNOG00000060605 Tf Pcbp4 Cdhr4 Gtpbp2 Uggt1 Txndc9 Map2
Kansl1l Fn1 AABR07068042.1 AC132020.1 Dock10 Htr2b Ppip5k2 Tceal9 LOC120093164 Ginm1 ENSRNOG00000055508 Ppil4 Stxbp5 Zc2hc1b Cited2 Ifngr1 Map7 Aldh8a1 ENSRNOG00000053999 Arg1 ENSRNOG00000053913 Enpp1 Stx7 ENSRNOG00000060376 Sgk1
Nkain2 Hddc2 Trmt11 Mtcl3 AABR07000989.1 ENSRNOG00000012775 Sdha Pdcd6 Exoc3 Tppp Tert ENSRNOG00000053323 Irx1 ENSRNOG00000057721 ENSRNOG00000057357 Ap2b1-ps1 Ccdc170 Esr1 Fbxo5 Scaf8 Tmem242 Dynlt1 Rsph3 Sod2 Acat2
Pde10a ENSRNOG00000024149 Mpc1 Cep43 Thbs2 ENSRNOG00000015597 Lix1 ENSRNOG00000052406 Zfp748-ps1 Myadm Zfp772 Zfp667 Zfp579 Ssc5d Hspbp1 Rdh13 ENSRNOG00000018621 Tmem160 Dact3 Irf2bp1 Rtn2 Nkpd1 Tomm40 ENSRNOG00000047795 Zfp61
Smg9 Zfp428 Lypd3 Megf8 Bckdha Exosc5 Coq8b ENSRNOG00000061318 Map3k10 ENSRNOG00000060634 Psmc4 ENSRNOG00000019831 Zfp36 Supt5h Dll3 Fbxo17 Hnrnpl Zfp84 Hamp Lgi4 Hpn Gramd1a ENSRNOG00000061315 Pdcd2l Garre1
Lsm14a Cebpa Dpy19l3 ENSRNOG00000053427 Shank1 Emc10 Garin5a Ptov1 Med25 Fuz Irf3 Flt3lg ENSRNOG00000056212 Snrnp70 Nucb1 Ppp1r15a Bcat2 Fut1 Dbp Sult2b1 Cyth2 Nomo1 ENSRNOG00000011895 Ptpn5 ENSRNOG00000055821
Fancf Cyfip1 Nipa1 ENSRNOG00000047240 ENSRNOG00000049262 ENSRNOG00000049846 Klf13 Mtmr10 Fan1 Akap13 Klhl25 Aen Mfge8 ENSRNOG00000035580 Hddc3 Man2a2 Crtc3 Pde8a Btbd1 Sh3gl3 Stard5 Mesd ENSRNOG00000037327 ENSRNOG00000056160 Ddias
Kctd21 Alg8 Ints4 Emsy Uvrag Rps3 Snord15a Tpbgl Lipt2 P4ha3 Fchsd2 Atg16l2 Pgap2 Cyb5r2 Nlrp10 ENSRNOG00000014214 ENSRNOG00000054551 LOC134478799 Dennd2b Zfp143 Eif4g2 Btbd10 Insc Nucb2 Sox6
Syt17 Tmc7 ENSRNOG00000057531 Uqcrc2 Polr3e Igsf6 Scnn1g Gga2 Slc5a11 Zkscan2 LOC120100337 ENSRNOG00000057349 Kdm8 Nfatc2ip Atxn2l Sgf29 Ypel3 ENSRNOG00000054961 Cd2bp2 Dctpp1 Znf768 Bcl7c Mir762 Stx4 Kat8
ENSRNOG00000019585 Pycard Armc5 Tial1 Sec23ip Cuzd1 Acadsb Ikzf5 Lhpp Adam12 Mgmt C1h10orf143 Glrx3 Dpysl4 Inpp5a AC109844.1 Bet1l Ric8a Ifitm2 Rnh1 Mir3574 Irf7 Deaf1 ENSRNOG00000018061 ENSRNOG00000055622
Tollip ENSRNOG00000061253 Ifitm10 Nap1l4 Fgf19 Lto1 Cpt1a Ndufs8 Unc93b1 Nudt8 Ndufv1 ENSRNOG00000049240 Gstp1 Cdk2ap2 Pitpnm1 Rps6kb2 Carns1 Kdm2a Pc ENSRNOG00000057099 Rbm4b Rbm14 ENSRNOG00000059634 Dpp3 Mrpl11
Rab1b-ps1 Drap1 Bles03 ENSRNOG00000046560 Rnaseh2c Rela Fam89b Slc25a45 Znhit2 Snx15 Bad Fermt3 Stip1 Macrod1 Rcor2 Rtn3 Tmem223 Taf6l Zbtb3 Lrrn4cl Uqcc3 Tut1 Fth1 Fads1 ENSRNOG00000055023
Lrrc10b Mrpl16 ENSRNOG00000046620 Patl1 Osbp Fam111a Zfp91 Rorb C1h9orf40 Carnmt1 ENSRNOG00000050534 AABR07006542.2 Apba1 Fxn Pabir1 Pip5k1b Zng1a ENSRNOG00000062156 Dock8 Smarca2 ENSRNOG00000053506 Pdcd1lg2 Minpp1 Atad1 Rnls
Ch25h Rpp30 Ankrd1 Hectd2 Ppp1r3c Fgfbp3 Ide Slc35g1 Zfp518a ENSRNOG00000051826 Ankrd2 Morn4 Pi4k2a Crtac1 Entpd7 Cpn1 Scd2 Scd4 Scd Sec31b Slf2 Sfxn3 Fbxw4 ENSRNOG00000060966 Npm3
Taf5 Sfr1 ENSRNOG00000012801 Gsto1 Smndc1 Nhlrc2 Dclre1a Fhip2a ENSRNOG00000061164 Pnlip ENSRNOG00000048641 Emx2 Nanos1 Parn ENSRNOG00000003151 ENSRNOG00000045696 Tvp23a Carhsp1 Mettl22 Glyr1 Dnaja3 Ift38 C10h16orf90 Naa60 Zfp263
Zfp213 Pkmyt1 ENSRNOG00000003721 Flywch1 Amdhd2 Eci1 Pgp Bricd5 Mlst8 Pkd1 Tsc2 Nthl1 Nubp2 Mrps34 Clcn7 Cacna1h ENSRNOG00000054877 Wdr24 Wdr90 ENSRNOG00000039279 Mrpl28 Hba-a2 Hba-a1 Snrnp25 Nsg2
Cpeb4 ENSRNOG00000058625 Crebrf Atp6v0e1 Wwc1 Gabrg2 C1qtnf2 Ublcp1 Mir7239 Rack1 LOC120095394 Cnot6 Mapk9 Sqstm1 ENSRNOG00000041725 Zfp354a ENSRNOG00000046457 ENSRNOG00000057687 Sec24a Jade2 Xtbd1 Tcf7 Hspa4 Rad50 Cdc42se2
ENSRNOG00000049333 Lyrm7 ENSRNOG00000056321 Faxdc2 Mrpl22 Igtp Zfp692 Trim17 ENSRNOG00000031790 ENSRNOG00000053582 Guk1 Mrpl55 Jmjd4 Snap47 Srebf1 Aldh3a2 ENSRNOG00000041622 Akap10 Trim16 Tvp23b LOC120095116 Hs3st3b1 Myh4 Stx8 Cfap52
Ctc1 Borcs6 ENSRNOG00000037672 Cntrob Trappc1 Kcnab3 Eif4a1 Polr2a Slc16a13 ENSRNOG00000018881 Slc25a11 Rnf167 Zfp3 Derl2 Pimreg Med31 ENSRNOG00000014865 Spns2 Ube2g1 Ncbp3 P2rx5 Emc6 Aspa ENSRNOG00000048801 Mettl16
AABR07030019.1 ENSRNOG00000022502 ENSRNOG00000035537 Cpd Rilp ENSRNOG00000048517 Pitpna Ywhae Nxn ENSRNOG00000051188 Myo18a Nufip2 ENSRNOG00000012579 Sdf2 Supt6h Aldoc Slc46a1 Vtn Sarm1 ENSRNOG00000053262 Wsb1 ENSRNOG00000056575 Omg Evi2a Rhot1
LOC120095458 Cct6b Zfp830 ENSRNOG00000021780 Synrg ENSRNOG00000058372 Tada2a Dhrs11 Usp32 Med13 Gdpd1 Prr11 Ska2 Rad51c Tex14 Rnf43 Mks1 Mrps23 Scpep1 Coil Pctp Tmem100 ENSRNOG00000057876 Utp18 Mrpl27
Slc35b1 Zfp652 Snx11 Lrrc46 Pip4k2b ENSRNOG00000058169 Cwc25 Psmd3 ENSRNOG00000051343 Acly Cnp Dnajc7 Nkiras2 ENSRNOG00000052682 Ghdc Naglu Coasy Vat1 Brca1 ENSRNOG00000061083 Etv4 Cfap97d1 Dusp3 Mpp2 G6pc3
Hrob ENSRNOG00000059149 ENSRNOG00000062223 Lyzl6 Rprml Nsf ENSRNOG00000051634 Map3k3 Scn4a ENSRNOG00000051542 Snora50c Snord104 Slc16a6 Map2k6 Kif19 Cdr2l Jpt1 Nup85 Slc25a19 H3f3b Mgat5b ENSRNOG00000003148 Lgals3bp Engase Rbfox3
Baiap2 Slc38a10 Anapc11 Alyref Myadml2 Cybc1 Epha3 C11h3orf38 Cggbp1 LOC120095746 Vgll3 Cadm2 ENSRNOG00000059180 Usp25 AABR07033287.1 ENSRNOG00000035526 Usp16 LOC102551406 Epcip Tmem50b Donson Smim11 Mir802 Cbr3 Dop1b
Chaf1b Ttc3 Pigp Dyrk1a Ets2 Mx2 C2cd2 Cldnd1 Cpox Dcbld2 Nit2 Rpl24 Nxpe3 Nfkbiz LOC120095769 Cblb Plcxd2 Gap43 Tmprss7 Atg3 Spice1 Ccdc191 Qtrt2 Poglut1 Adprh
Ndufb4 Wdr5b Umps Osbpl11 Lmln Rubcn Pcyt1a Dynlt2b Tm4sf19 Wdr53 ENSRNOG00000061515 Mb21d2 ENSRNOG00000036327 Il1rap Etv5 Ephb3 Ece2 Abcc5 AABR07034706.1 Mir6323 Scarna14l2 Dgcr8 Slc25a1 Lztr1 Slc7a4
Klhl22 Rimbp3 Mcm4 Prkdc ENSRNOG00000056188 Timm44 ENSRNOG00000056308 Map2k7 Hsph1 Tex26 Hmgb1 Slc46a3 Smurf1 Lmtk2 Pms2 Aimp2 Rac1 Daglb Mmd2 ENSRNOG00000001107 Lfng Zfand2a Zfp157 Taf6 Cnpy4
Lamtor4 Lrch4 Fis1 Ift22 ENSRNOG00000001426 Alkbh4 Lrwd1 Polr2j ENSRNOG00000060799 Dtx2 Tmem120a Por Hip1 Baz1b Stx1a AABR07072283.2 Limk1 Rcc1l ENSRNOG00000056105 ENSRNOG00000060196 Asl Gusb Sumf2 Sfswap Dhx37
Ddx55 Rilpl2 Denr ENSRNOG00000056008 Vps33a Ccdc63 Cux2 Prkab1 Rplp0 ENSRNOG00000051966 ENSRNOG00000046927 Dynll1 Oasl Oasl2 ENSRNOG00000037566 Tchp Svop Iscu Sart3 Hps4 Noc4l Ddx51 Relch Kdsr Tsn
Clasp1 LOC120096423 Insig2 Slc35f5 Lypd1 R3hdm1 Pfkfb2 Yod1 Eif2d Rab7b ENSRNOG00000062103 Pik3c2b Sox13 Ren Btg2 Adipor1 Ppp1r12b Ube2t Mrpl42l1 Inava Camsap2 Rgs2 Rgs13 ENSRNOG00000053378 LOC120096437
Ivns1abp Rnf2 Rgl1 Apobec4 ENSRNOG00000061961 Nmnat2 Ier5 Kiaa1614 ENSRNOG00000062178 Lhx4 Cep350 Angptl1 Rasal2 AABR07021503.1 Astn1 Cop1 Rabgap1l Tnfsf4 ENSRNOG00000051248 Mettl13 Slc19a2 ENSRNOG00000057731 Adcy10 Cd247 Fmo9
Aldh9a1 Rgs4 Atf6 ENSRNOG00000059725 Dusp12 Fcrla Ndufs2 Usp21 LOC120096440 Dcaf8 Fmn2 ENSRNOG00000048479 H3f3a Pycr2 Eif3e Lbr Dusp10 LOC145788559 ENSRNOG00000053694 Pacc1 Dtl Ints7 Syt14 Utp25 C13h1orf74
Tmem175 Gak ENSRNOG00000047302 ENSRNOG00000002122 Mepe C14h4orf36 Slc10a6 Arhgap24 ENSRNOG00000062024 Abraxas1 ENSRNOG00000052870 Bmp2k Septin11 Uso1 Scarna23l2 Rchy1 Thap6 Cox18 Adamts3 Rufy3 Ythdc1 Tmprss11f Noa1 Polr2b Paics
Ppat Cep135 Kit Lnx1 Fip1l1 Usp46 Ociad2 Slc10a4 Nfxl1 Atp10d Gabra2 Gabrg1 Slc30a9 Uchl1 ENSRNOG00000002553 Rpl9 ENSRNOG00000051604 Tbc1d1 ENSRNOG00000040878 Slc34a2 Anapc4 Ccdc149 ENSRNOG00000049999 Guf1 Gnpda2
AABR07015559.1 Clrn2 ENSRNOG00000043857 Wfs1 Afap1 Sh3tc1 Rgs12 Tnip2 ENSRNOG00000015255 Fgfr3 Prr14l Limk2 Selenom Smtn Osbp2 C14h5orf52 Dusp18 Slc35e4 Rnf215 Ccdc157 Sf3a1 Mtmr3 Ap1b1 Xbp1 Ppia
H2az2 Nacad Pno1 Dnaaf10 Spred2 Peli1 Wdpcp Commd1 Pus10 Pex13 ENSRNOG00000045800 ENSRNOG00000060672 Zfp503 Chchd1 Nudt13 Thrb Psmd6 Kctd6 Cgrrf1 Samd4a Exoc5 Ap5m1 Naa30 Mettl17 Rnase13
Hnrnpc AABR07017874.1 Oxa1l Mrpl52 Rem2 Prmt5 Acin1 C15h14orf119 Ppp1r3e Bcl2l2 Pabpn1 Efs Ap1g2 Pck2 Tinf2 ENSRNOG00000051196 Mphosph8 Ift88 ENSRNOG00000051120 Cab39l Shisa2 ENSRNOG00000060223 Mipep Kpna3 Esco2
Trim35 Dpysl2 ENSRNOG00000038619 Dock5 Gucy1b2 Wdfy2 Mir124-1 Ints9 Fbxo16 Entpd4 ENSRNOG00000062189 Polr3d Mir320a ENSRNOG00000060189 Lpar6 Sucla2 Lrrc63 Siah3 ENSRNOG00000022462 ENSRNOG00000054138 Tpt1 Kctd4 Kbtbd6 ENSRNOG00000058815 ENSRNOG00000054268
Klf12 Mycbp2 ENSRNOG00000053968 Pou4f1 Slitrk1 Slitrk6 Dct Tgds Dzip1 Dock9 Ubac2 Ppif Tasor Ccdc66 Dux4 Spcs1 Dnah1 Capn7 LOC120097670 Timm23 Parg ENSRNOG00000051423 Tmem38a Smim7 Ap1m1
Hsh2d ENSRNOG00000054993 Gtpbp3 Colgalt1 Ell ENSRNOG00000058038 Crtc1 Sugp2 Armc6 Ncan Hapln4 Pbx4 Gmip Atp13a1 Lzts1 ENSRNOG00000060620 LOC134482366 Psd3 Npy1r Msmo1 Clcn3 Gpm6a Neil3 Trappc11 Rwdd4
Stox2 Ndufa3-ps1 Irf2 Acsl1 Ufsp2 Cfap96 Sorbs2 Mtnr1a Asah1 Dlc1 ENSRNOG00000055088 Cldn23 Saraf Dctn6 Gtf2e2 Brf2 Thap1 Ash2l ENSRNOG00000015568 Nsd3 Golga7 Kat6a Alg11 Atp7b Xkr5
Agpat5 Angpt2 LOC120097611 Erich1 Gas6 C16h13orf46 Lamp1 Cul4a Pcid2 Mcf2l Atp11a ENSRNOG00000013618 ENSRNOG00000061488 Col4a1 Abhd13 Lig4 Shcbp1 ENSRNOG00000036404 Mir3074 ENSRNOG00000035576 Cdk20 ENSRNOG00000060172 Tut7 Isca1 Gkap1
Fbxl21 ENSRNOG00000057787 Gm3045l ENSRNOG00000054147 Ddx46 Fam193b Ddx41 Grk6 ENSRNOG00000047752 Nsd1 Uimc1 Unc5a Tspan17 Nop16 Higd2a Kiaa1191 Cplx2 Nfil3 Auh Gadd45g Ninj1 ENSRNOG00000026564 Pak1ip1 Slc35b3 Bloc1s5
Ssr1 Cdyl Tubb2a Ripk1 Serpinb6a Wrnip1 Dusp22 Uqcrfs1 E2f3 ENSRNOG00000062097 Nrsn1 Gpld1 Carmil1 AC130391.1 ENSRNOG00000045646 ENSRNOG00000049649 ENSRNOG00000052593 ENSRNOG00000053374 Abt1 Zfp322a H2ac12 ENSRNOG00000058444 ENSRNOG00000051861 ENSRNOG00000053845 ENSRNOG00000060492
Zscan12 ENSRNOG00000012490 Pou6f2 Kif5b ENSRNOG00000056249 Arhgap12 Zeb1 ENSRNOG00000058667 Crem Epc1 Rab18 Odad2 Ccny LOC148000227 ENSRNOG00000050040 Akr1c19 Fbh1 Ankrd16 Gata3 Usp6nl ENSRNOG00000062038 Sec61a2 Prpf18 Suv39h2 Trdmt1
Cacnb2 Nsun6 ENSRNOG00000018714 Prtfdc1 ENSRNOG00000059656 Gpr158 Thoc1 Usp14 Mib1 Mir3582 Riok3 Ss18 ENSRNOG00000059577 Nol4 Dtna Ino80c Rprd1a Slc39a6 Elp2 Hsc70-ps2 Celf4 ENSRNOG00000051417 Rit2 LOC120098376 ENSRNOG00000059935
Stard4 Brd8 Kif20a Fam53c LOC120098404 Lrrtm2 ENSRNOG00000059920 Prob1 Sra1 Tmco6 Vault ENSRNOG00000045960 ENSRNOG00000047174 Pcdhb5 Pcdhb11 Pcdhb12 Rnf14 LOC120098448 Spry4 Yipf5 Lars1 Rbm27 Ppp2r2b Jakmip2 Fem1c
Commd10 ENSRNOG00000055180 Dmxl1 Gramd2b Phax ENSRNOG00000060555 Dctn4 Synpo ENSRNOG00000035474 Pcyox1l Sh3tc2 LOC120098442 ENSRNOG00000030321 Sec11c Gnal Afg3l2 Psmg2 Cep76 Cep192 Ska1 Cxxc1 Pias2 St8sia5 ENSRNOG00000045604 Rttn
Cmtm4 Slc38a7 Setd6 Usb1 ENSRNOG00000013460 Katnb1 Mt3 Nudt21 ENSRNOG00000057244 ENSRNOG00000045575 ENSRNOG00000052794 Large1 ENSRNOG00000055181 ENSRNOG00000047770 Hmox1 Gpt2 Ddx39a Dcaf15 Zswim4 C19h19orf53 ENSRNOG00000054344 Calr Dhps Wdr83 Wdr83os
Otud4 ENSRNOG00000049370 Tmem184c Tradd Kctd19 Lrrc36 Hsd11b2 Cenpt Nutf2 Pskh1 ENSRNOG00000019494 ENSRNOG00000052379 Slc12a4 Dpep2 Nob1 Zfp90 Pdf Wwp2 Cmtr2 ENSRNOG00000032799 ENSRNOG00000043145 Aars1 Ldhd Cfdp1 Gabarapl2
Terf2ip Kars1 ENSRNOG00000057385 Pkd1l2 Cdh13 Mlycd AC118833.1 Emc8 Cox4i1 Spg7 Sult5a1 Tcf25 Afg3l1 Drc4 ENSRNOG00000061604 Abcb10 Cog2 Agt Trim67 Exoc8 Itgb1 LOC120101242 Glrx Rfesd Gpr150
Arsk Ccnh Zcchc9 Fam151b Homer1 LOC100912266 Zbed3 Poc5 Tnpo1 Mrps27 Ptcd2 Mccc2 Serf1 Smn1 Gtf2h2 Slc30a5 ENSRNOG00000052924 Mast4 Sgtb Ppwd1 Cenpk Mir449c Gpx8 Mocs2 Pelo
Isl1 Nnt Zbtb35 Oxct1 ENSRNOG00000058923 Nadk2 Lmbrd2 Skp2 Rai14 ENSRNOG00000059296 ENSRNOG00000036432 ENSRNOG00000059376 Myo10 Otulinl Cct5 Atpsckmt Zfp458 Lrrcc1 Pmp2 Mrps28 Pkia Cp ENSRNOG00000051963 LOC147996195 ENSRNOG00000059823
Ect2 Nceh1 ENSRNOG00000013269 Skil Prkci Phc3 ENSRNOG00000010119 ENSRNOG00000053688 ENSRNOG00000041989 Acad9 Ccna2 Bbs7 ENSRNOG00000059906 ENSRNOG00000054869 Mfsd8 Abhd18 Fundc2b Pgrmc2 Jade1 Pabpc4l ENSRNOG00000051733 Elf2 Setd7 Dclk1 Rnf13
Serp1 Eif2a Selenot Siah2 P2ry1 ENSRNOG00000052971 AABR07010787.1 Plch1 Tiparp ENSRNOG00000060521 Ptx3 ENSRNOG00000060983 B3galnt1 Nmd3 Sptssb Bche ENSRNOG00000058315 Serpini1 Fnip2 Gask1b ENSRNOG00000052251 Asic5 Fga ENSRNOG00000054299 ENSRNOG00000061118
Fbxw7 Sh3d19 Dclk2 Arhgef11 Ntrk1 Hdgf Hapln2 Paqr6 Sema4a Lamtor2 Ubqln4 Msto1 Rusc1 Scamp3 Entrep3 Efna4 Pygo2 Nup210l Jtb Slc39a1 Slc27a3 Crct1 Tdrkh Mrpl9 Celf3
Psmd4 Tmod4 Cdc42se1 ENSRNOG00000057843 ENSRNOG00000051678 Arnt Golph3l Tars2 Ciart Vps45 Otud7b Bola1 ENSRNOG00000059093 ENSRNOG00000051920 Txnip AABR07012592.1 Polr3gl Pex11b Pias3 Prkab2 Wars2 Lrig2 Slc16a1 Ppm1j Dennd2d
Cept1 Dram2 Strip1 Gstm4 Ampd2 Atxn7l2 Elapor1 Wdr47 Clcc1 Gpsm2 Henmt1 Cdc14a Dbt Gclm ENSRNOG00000040385 Pde5a Sec24d ENSRNOG00000054662 LOC147996573 Mir1956 Eif4e Sh3glb1 Znhit6 Rpf1 Nexn
St6galnac3 Fpgt Lrriq3 Ankrd13c Wls Ubd ENSRNOG00000048828 Trim39 ENSRNOG00000058238 Abcf1 Atat1 Flot1 Ddr1 Col11a2 RT1-Db1 Pbx2 Agpat1 Neu1 Ddx39b Snord84 Hspa1a Sapcd1 Abhd16a Prrc2a ENSRNOG00000028505
Bak1 Ggnbp1 Srpk1 Stk38 Taf11 Anks1a Fance Glo1 Tmprss3 ENSRNOG00000058151 Slx9 Pcnt ENSRNOG00000060382 ENSRNOG00000001239 Cabin1 Phyhipl Arid5b ENSRNOG00000000639 Herc4 Sirt1 Rwdd1 Ddit4 Anapc16 Ascc1 Spock2
Vsir Pcbd1 Sar1a Supv3l1 Kpna5 Gopc ENSRNOG00000061091 ENSRNOG00000000413 Asf1a Msl3l2 Tbc1d32 Gja1 Serinc1 Tspyl4 ENSRNOG00000059255 U3l5 Amd1 Cdk19 Fig4 Ak9 Cd164 Sobp Pdss2 ENSRNOG00000044003 Prdm1
Prep Hace1 Psma6-ps5 Il1f10 Cacna1b Nsmf Ndor1 Tmem203 Grin1 Uap1l1 Sapcd2 ENSRNOG00000013895 Fut7 Paxx Edf1 ENSRNOG00000016723 Bmyc Glt6d1 Tmem250 Dnlz Slc2a6 Adamtsl2 Sardh Olfm1 Ddx31
Gtf3c4 Med27 Spout1 Miga2 Aif1l Ntmt1 C3h9orf78 Usp20 Gpr107 Plpp7 Pomt1 Slc25a25 Rpl12 Ralgps1 Mvb12b Mapkap1 Dab2ip Ndufa8 Morn5 Zbtb6 Psmb7 Zeb2 LOC108350369 Acvr2a ENSRNOG00000038980
Arl5a Stam2 Rprm Gpd2 ENSRNOG00000055541 Tanc1 Marchf7 Scn3a Ssb ENSRNOG00000060572 Hat1 Wipf1 Mtx2 Agps Cwc22 Ube2e3 Ppp1r1c Dusp19 Fam171b ENSRNOG00000035570 Ptprj Mtch2 Arhgap1 Dgkz Creb3l1
ENSRNOG00000060152 Tp53i11 Ext2 Lrrc4c Iftap Traf6 Cat Caprin1 Lmo2 Qser1 Rcn1 Elp4 Kif18a Slc12a6 Katnbl1 Chrm5 Fmn1 Dph6 Fam98b Bmf Disp2 Rad51 Gchfr Dnajc17 Zfyve19
Rhov Vps18 Chac1 Ndufaf1 Cdan1 Map1a Pdia3 Catsper2 ENSRNOG00000050029 Galk2 ENSRNOG00000033429 Kcnip3 Mall Nphp1 Bub1 Bcl2l11 Anapc1 Mertk Chchd5 Sirpb3 Spef1 Ap5s1 Pank2 Rassf2 ENSRNOG00000055574
ENSRNOG00000043842 Pak5 ENSRNOG00000056548 Kif16b Otor Pcsk2 Zfp133 Polr3f Pax1 Gzf1 Nsfl1c Fkbp1a Csnk2a1 Tbc1d20 Rbck1 ENSRNOG00000007520 Id1 Tpx2 Dusp15 Tm9sf4 Bpifa2f Bpifa5 Cdk5rap1 Rnu6-524 Gss
Edem2 Scand1 Tgif2 Mtcl2 Ghrh Mpc1l-ps3 Rprd1b Ppp1r16b Dhx35 Mafb ENSRNOG00000051892 Gdap1l1 Ttpal Zfp335 Tp53rkb Adnp Vapb Fam217b Lsm14b Mir124-3 Birc7 Arfgap1 Ppdpf Polr3k Rnf32
ENSRNOG00000057275 Il6 Kmt2c Abcf2 Tmub1 Abcb8 ENSRNOG00000047709 Rint1 Kmt2e ENSRNOG00000040214 Dnajc2 Armc10 Fbxl13 Lrrc17 LOC120102678 Sema3e Sema3d Dmtf1 Crot Abcb1a Cfap69 Fam237b Cyp51 Akap9 Hepacam2
Sdhaf3 Asns Mios Rpa3 Umad1 Phf14 Thsd7a Samtor Foxp2 Capza2 Tspan12 Ptprz1 Aass ENSRNOG00000005698 Pot1 LOC120102673 ENSRNOG00000039464 Calu Smo Ahcyl2 Strip2 Zc3hc1 Klhdc10 Exoc4 Akr1b1
Agbl3 Cyren Mtpn LOC120102671 Ptn Kiaa1549 ENSRNOG00000013944 Tbxas1 Mrps33 Tas2r137 Tas2r139 Fam131b Zyx Fam115e Tcaf1 Ezh2 Y_RNA Atp6v0e2 Gpnmb Ccdc126 Rpl27al5 Cbx3 Tril Scrn1 Mturn
AABR07060610.1 Pde1c Lsm5 Ppm1k Herc3 Fam13a Snca Prdm5 Gadd45a Rpia Mrpl35 Ptcd3 Polr1a Atoh8 Tmem150a ENSRNOG00000059343 ENSRNOG00000050159 Lrrtm1 Lrrtm4 Mrpl19 Loxl3 Mthfd2 Tet3 Nagk Zfp638
C4h2orf42 Gmcl1 Aak1 Antxr1 Cnbp Copg1 Mcm2 Klf15 Mrps25 ENSRNOG00000057351 LOC134478806 Magi1 Uba3 Frmd4b Setmar Emc3 Vgll4 Tsen2 H1f8 Zfp637 ENSRNOG00000014552 Zfp248 Lrtm2 Kdm5a Cecr2
Slc25a18 Bid Iqsec3 AC115420.4 Ptms Tnfrsf1a Gabarapl1 Smim10l1 Borcs5 AABR07062350.1 Plekha5 Pyroxd1 Recql Golt1b Cmas Sox5 Bcat1 Dnai7 Ints13 Fgfr1op2 Rep15 Amn1 Sulf1 Mybl1 Vxn
Adhfe1 Rrs1 St18 Rb1cc1 Atp6v1h Lypla1 Xkr4 Tgs1 Tmem68 Lyn Fam110b Clvs1 Ndufaf6 ENSRNOG00000059459 Triqk Runx1t1 Slc26a7 Otud6b Pip4p2 Tmem64 Ripk2 Mmp16 ENSRNOG00000059141 Nkain3 ENSRNOG00000006908
Klhl32 Manea Pnrc1 Zfp292 Aco1 Aptx Dnaja1 Mir207 Smu1 Nol6 Dctn3 Sigmar1 Vcp Atosb Unc13b ENSRNOG00000060050 Or13e8 Clta Melk Fbxo10 Tomm5 Exosc3 ENSRNOG00000049164 Xpa Trmo
Sec61b Alg2 Erp44 Smc2 LOC120103314 Nipsnap3b ENSRNOG00000027547 Kiaa1958 Slc31a2 ENSRNOG00000057723 Tle1 Kdm4c Tyrp1 Lurap1l Adamtsl1 Haus6 Focad Mtap Elavl2 Caap1 Tek Mysm1 Fggy Cyp2j10 Leprot
ENSRNOG00000062308 Pde4b AABR07049466.1 Dnai4 Mier1 Fyb2 Tceanc2 Tmem59 Coa7 Gpx7 Cc2d1b Osbpl9 ENSRNOG00000009519 Spata6 Foxd2 ENSRNOG00000051636 Cmpk1 Mob3c Pik3r3 Tesk2 Toe1 Mutyh Urod ENSRNOG00000061093 LOC120103378
Ipo13 Elovl1 Ppt1 Cap1 Ppie Utp11 Yrdc C5h1orf122 Meaf6 Zmym4 Azin2 Sync Bsdc1 Kpna6 Col16a1 Ythdf2 Eya3 Ppp1r8 Wdtc1 Pigv Hmgn2 Stmn1 ENSRNOG00000045542 Man1c1 Clic4
Rcan3 ENSRNOG00000054640 Srsf10 Gale Lypla2 Kdm1a Ephb2 Sh2d5 Otud3 Fblim1 Ddi2 ENSRNOG00000057262 Pramef8 Vps13d Agtrap Fbxo44 Srm H6pd Camta1 Phf13 Rnf207 Tmem52 Ssu72 Tmem278 Mrpl20
Ube2j2 Cdc42ep3 Cyp1b1 Atl2 Sos1 LOC120093297 ENSRNOG00000054672 Cript Ttc7a Msh6 Ppp1r21 ENSRNOG00000061981 ENSRNOG00000062043 Fam98a Ttc27 Yipf4 Slc30a6 Gpn1 Zfp513 ENSRNOG00000006326 Preb Emilin1 Tmem214 Kif3c Ncoa1
Klhl29 Hs1bp3 ENSRNOG00000055666 Nbas ENSRNOG00000056065 Lratd1 Cimip5 Kcnf1 Odc1 Rrm2 ENSRNOG00000057498 Mboat2 Rsad2 Sox11 Rnaseh1 Adi1 Eipr1 Myt1l Tmem18 ENSRNOG00000054273 Atxn7l1 Agr3 Crppa Agmo Dgkb
Lrrn3 Pnpla8 Nova1 Prkd1 G2e3 Scfd1 Ap4s1 Strn3 Hectd1 Heatr5a Arhgap5 ENSRNOG00000052473 Eapp ENSRNOG00000054722 ENSRNOG00000061201 2700097O09Rikl Srp54a Prorp Ppp2r3c Psma6 Brms1l ENSRNOG00000051077 U2l3 Dorip1 Dnaaf2
Klhdc1 ENSRNOG00000046615 ENSRNOG00000048912 ENSRNOG00000058083 ENSRNOG00000060584 Trim9 Actr10 Arid4a Ppm1a Gpr135 Jkamp Mnat1 Trmt5 Slc38a6 Hif1a Kcnh5 Hspa2 Actn1 Dcaf5 Exd2 Susd6 Srsf5 Sipa1l1 Psen1 Acot2
Heatr4 Dnal1 Zfp410 Angel1 ENSRNOG00000056386 Cipc Cep128 Tshr Gtf2a1 Kcnk10 ENSRNOG00000061184 LOC120093307 Dglucy Cpsf2 Lyset LOC120093410 ENSRNOG00000060203 Ppp2r5c Dync1h1 Kif26a Siva1 Cdca4 Tex22 Rapgef5 Naca
Spryd4 Stat2 Cs Esyt1 ENSRNOG00000042233 Rab5b Dgka Dnajc14 Ormdl2 Sarnp Cd63 Gna11 Thop1 Sgta Gng7 Lmnb2 Amh ENSRNOG00000019247 Sf3a2 Mob3a Izumo4 Mknk2 Rexo1 Mbd3 Mex3d
ENSRNOG00000015999 Stk11 Wdr18 Arid3a Med16 Plppr3 Palm Fgf22 Cdc34 Tpgs1 Mier2 Hacl2 Brd4 Adamts10 Rab11b Fbxo7 Abtb3 Nuak1 Ric8b ENSRNOG00000058036 Txnrd1 ENSRNOG00000059844 Slc17a8 Apaf1 Ikbip
Ndufa12 Mrpl42 Nudt4 Kitlg Alx1 Syt1 Zdhhc17 Nap1l1 ENSRNOG00000055879 Glipr1l1 Atxn7l3b Tph2 Lgr5 Tspan8 Yeats4 Mdm2 Tmbim4 ENSRNOG00000035642 ENSRNOG00000041705 Avpr1a Os9 Shmt2 Stat6 LOC120093896 Laptm4b
